Organism: Homo sapiens
Source: Harmonizome dataset TISSUES Text-mining Tissue Protein Expression Evidence Scores
Set type: tissue
Association: protein-tissue associations from automated text-mining of biomedical literature
Measurement: association by text-mining

Genes (28):
FRY, PPCS, SHPK, OVGP1, HAT1, RBSN, GH2, LGALS7, THOP1, AGAP2, SERPINB1, ADAMTS1, TREH, DMRT1, CST4, IGF2, FOXL2, TLR5, CALR, PER2, TPO, ACP3, GH1, DPP4, CYP3A4,
AHR, PPIG, CYP2B6

Set: ovarian fluid
The ovarian fluid surrounds eggs from female fish. (BRENDA Tissue and Enzyme Source Ontology, BTO_0004569)
